Curated Gene Ontology annotations of one organism
Evidence codes: EXP inferred from experiment; ISS sequence or structural similarity

extracellular region (cellular component, GO:0005576)
- P0DP19 (Contryphan-Bt): located in, EXP PMID:17902199
- M9PQ91 (Delta-conotoxin-like Bt6.4): located in, ISS
- P58623 (Conotoxin BtIIIA): located in, EXP PMID:10591037
- P81727 (Conotoxin Bt9.2): located in, EXP PMID:10591037
- Q9U3Z3 (Kappa-conotoxin BtX): located in, EXP PMID:12547831
- P0CJ22 (Neuropeptide Y1-like conopeptide): located in, EXP PMID:20705590
- P0CJ23 (Neuropeptide Y2-like conopeptide): located in, EXP PMID:20705590

Organism: Conus betulinus
